# H3K27me3 fibroblast of lung hg19 (part 2 of 2)

Organism: Homo sapiens
Source: Enrichr library ENCODE Histone Modifications 2015
Set type: genes marked by a histone modification in a cell type, from ChIP-seq
Resource: http://genome.ucsc.edu/ENCODE/downloads.html

Genes, continued:
LOC285965, LOC285972, LOC286002, LOC286135, LOC286189, LOC286359, LOC338651, LOC339926, LOC386597, LOC388630, LOC389332, LOC389458, LOC392232, LOC401022, LOC401463, LOC402160, LOC402779, LOC407835, LOC415056, LOC440131, LOC440461, LOC440896, LOC440925, LOC442421, LOC494141,
LOC554223, LOC641365, LOC641518, LOC643387, LOC643529, LOC643669, LOC643802, LOC643923, LOC644248, LOC645206, LOC646168, LOC646498, LOC646576, LOC650368, LOC653486, LOC728012, LOC728739, LOC729041, LOC729668, LOC729911, LOC729966, LOC90246, LOC91149, LONRF1, LONRF2,
LONRF3, LORICRIN, LPAR3, LPL, LRAT, LRATD1, LRFN5, LRIT2, LRP1B, LRP2, LRP3, LRRC10B, LRRC14B, LRRC25, LRRC26, LRRC31, LRRC32, LRRC37A5P, LRRC71, LRRFIP1, LRRK2, LRRN1, LRRN2, LRRN4, LRRTM1,
LRRTM3, LRTM2, LSR, LTF, LTK, LUZP2, LVRN, LY6G6C, LY6H, LY75, LY75-CD302, LYN, LYPD6, LYPD6B, LYSMD2, LYZL6, LZTS3, M1AP, MAB21L1, MACROH2A2, MAD2L2, MADCAM1, MAF, MAFA, MAK,
MAL, MAL2, MAN2B2, MANEAL, MAOA, MAP3K15, MAP3K21, MAP6, MAP7D2, MAPK4, MAPK8IP1, MAPK8IP2, MAPKAPK2, MAPRE2, MARCHF11, MARCHF9, MARCKSL1, MARK1, MARK2P9, MARVELD3, MAST1, MAST3, MAST4, MATK, MATN3,
MATN4, MBNL3, MBOAT4, MBP, MC4R, MCAM, MCC, MCEMP1, MCF2L2, MCHR1, MCHR2, MCIDAS, MCOLN2, MCOLN3, MCTP1, MDFI, MDGA2, MECOM, MEGF10, MEGF11, MEGF6, MEGF8, MEIOB, MEIOC, MEIS3,
MELTF, MEOX2, MERTK, METRNL, METTL24, MFAP3L, MFAP5, MFSD2B, MFSD6, MFSD6L, MGA, MGAT3, MGAT4A, MGAT5B, MGC16275, MGC27382, MGC2889, MGC45800, MIAT, MICOS13, MINAR1, MIOX, MIP, MIR1-1HG, MIR106A,
MIR1179, MIR1208, MIR122, MIR124-1, MIR124-3, MIR1258, MIR1260A, MIR129-2, MIR1324, MIR148A, MIR17HG, MIR184, MIR18B, MIR190B, MIR196A1, MIR19B2, MIR203A, MIR203B, MIR20B, MIR3131, MIR3141, MIR3150A, MIR3150B, MIR3189, MIR3197,
MIR320B1, MIR3591, MIR3621, MIR363, MIR3648-1, MIR3663, MIR3665, MIR3687, MIR375, MIR378F, MIR3945, MIR4252, MIR4273, MIR4279, MIR4281, MIR4285, MIR4321, MIR4324, MIR4420, MIR4422, MIR4443, MIR4446, MIR4488, MIR4518, MIR4520-1,
MIR4520-2, MIR4526, MIR4533, MIR4634, MIR4666A, MIR4713, MIR4752, MIR4783, MIR4787, MIR4792, MIR504, MIR551A, MIR556, MIR575, MIR577, MIR596, MIR615, MIR663A, MIR663B, MIR9-2HG, MIR92A2, MIXL1, MKX, MLANA, MLC1,
MLLT10P1, MLNR, MLXIPL, MMD2, MMP11, MMP15, MMP23B, MMP24, MMP25, MMP28, MMP9, MOB3B, MOGAT1, MOGAT3, MOS, MPEG1, MPL, MPPED1, MPPED2, MPZ, MPZL2, MRAP2, MSC, MSI1, MSI2,
MSMB, MST1L, MSX2P1, MT1G, MT1H, MT1JP, MT1M, MT3, MTLN, MTNR1A, MTNR1B, MTUS1, MYBPC2, MYCN, MYCNOS, MYH11, MYLK3, MYLK4, MYO15B, MYO1F, MYO1H, MYO5C, MYOCD, MYOM1, MYOZ3,
MYRF, MYRF-AS1, MYRIP, MYZAP, N4BP3, NAALADL1, NAE1, NALF1, NALF2, NANOG, NAT1, NAT16, NBEA, NBPF1, NCAM1, NCAM2, NCAN, NCCRP1, NCMAP, NDNF, NDRG4, NDST3, NDST4, NEBL, NECAB1,
NECAB2, NEFH, NEFL, NEFM, NEIL1, NELL1, NETO1, NEURL1, NEUROD1, NEUROD2, NEUROG2, NEUROG3, NEXMIF, NFAM1, NFASC, NFE2, NGB, NHEG1, NHERF4, NHLH2, NHSL2, NICOL1, NINJ2, NIPAL4, NKAIN1,
NKAIN2, NKAIN3, NKAIN4, NKPD1, NKX1-2, NKX2-2, NKX2-3, NKX2-4, NKX2-5, NKX2-6, NKX2-8, NKX3-2, NKX6-1, NKX6-2, NKX6-3, NLGN1, NLRP6, NMBR, NMNAT2, NMNAT3, NMRK2, NMU, NMUR1, NODAL, NOL4,
NOS1, NOTO, NOTUM, NOVA1, NOVA2, NOX1, NOXO1, NPAS1, NPAS4, NPBWR1, NPBWR2, NPFFR1, NPFFR2, NPHS1, NPHS2, NPL, NPM2, NPNT, NPPB, NPPC, NPR1, NPTX1, NPTX2, NPTXR, NPW,
NPY, NPY1R, NPY2R, NPY5R, NR0B1, NR1I3, NR2E3, NR3C2, NR5A2, NRCAM, NRG1, NRG3, NRIP2, NRIP3, NRL, NRN1, NRROS, NRXN1, NSFL1C, NSUN7, NT5C1A, NTF3, NTF4, NTM, NTN1,
NTRK3, NTSR1, NUDT16L2P, NUP210, NUP210P1, NUP62CL, NWD2, NXPH1, NXPH2, NXPH4, OBP2B, OBSCN, OCLN, ODAD2, ODF4, OLFM1, OLFM2, OLFML2A, OLIG2, OLIG3, ONECUT1, ONECUT2, OOEP, OPRD1, OPRK1,
OR10G3, OR1I1, OR1K1, OR2B2, OR2F1, OR2K2, OR2V2, OR4D1, OR4D2, OR4F15, OR5AU1, OR5K2, OR8B8, OTOP1, OTOP3, OTOS, OTP, OTX1, OTX2, OTX2-AS1, OVOL1, OVOL2, OXGR1, P2RX2, P2RX4,
P2RY2, PACSIN1, PAK5, PAK6-AS1, PALM, PALM2AKAP2, PALM3, PAPLN, PAQR9, PARD6B, PARM1, PASD1, PATE1, PATL2, PAX1, PAX3, PAX4, PAX5, PAX6, PAX8, PAX9, PCARE, PCDH1, PCDH10, PCDH17,
PCDH19, PCDH20, PCDH8, PCDHAC1, PCDHGA5, PCDHGB1, PCDHGB2, PCDHGB3, PCDHGB4, PCLO, PCOLCE2, PCP4L1, PCSK1, PCSK1N, PCSK2, PCSK9, PDE10A, PDE1B, PDE1C, PDE2A, PDE3A, PDE4A, PDE4B, PDE8B, PDE9A,
PDGFA, PDGFB, PDGFRL, PDPN, PDX1, PDYN, PDZRN4, PEAK3, PENK, PERM1, PEX5L, PF4V1, PFKFB1, PFKFB2, PFN3, PGA3, PGA5, PGAM2, PGAP4, PGC, PGCKA1, PGGHG, PGLYRP1, PGR, PHACTR1,
PHACTR3, PHF21B, PHF24, PHGR1, PHOSPHO2, PHOSPHO2-KLHL23, PHOX2A, PHOX2B, PHYHIP, PHYHIPL, PI15, PIANP, PIEZO2, PIK3AP1, PIK3C2B, PIK3R5, PIP5K1B, PIPOX, PITPNM3, PITX2, PITX3, PKD1L2, PKDCC, PKDREJ, PKHD1L1,
PKP2, PLA2G2A, PLA2G3, PLA2G7, PLA2R1, PLAAT1, PLAAT5, PLAGL1, PLCE1, PLCG2, PLCH2, PLCL1, PLCXD3, PLD5, PLEKHA7, PLEKHD1, PLEKHG1, PLEKHG6, PLEKHG7, PLIN5, PLK5, PLLP, PLPP2, PLPP4, PLPPR1,
PLPPR4, PLPPR5, PLS3, PLXDC1, PLXDC2, PLXNA4, PMP22, PNMA2, PNMA3, PNMT, PNOC, PNPLA5, PODN, PODXL2, POM121L2, POMC, PON1, PON3, POU2AF2, POU2AF3, POU3F1, POU3F2, POU4F2, POU4F3, POU6F2,
PPARA, PPARG, PPEF2, PPFIA2, PPFIA3, PPFIBP2, PPL, PPM1E, PPM1J, PPM1L, PPP1R14A, PPP1R14C, PPP1R16B, PPP1R1A, PPP1R1B, PPP1R26, PPP1R36, PPP1R9A, PPP2R2C, PPY2P, PRDM12, PRDM13, PRDM14, PRDM16-DT, PREX1,
PREX2, PRG2, PRIMA1, PRKACG, PRKAG2, PRKCB, PRKCG, PRKCH, PRKCQ, PRKCZ, PRLHR, PRLR, PRM1, PRM2, PRMT8, PRNT, PROB1, PROK2, PROM1, PROP1, PROSER2, PROX1, PRPH, PRR15, PRR18,
PRR29, PRR35, PRR5, PRR5-ARHGAP8, PRRG4, PRSS22, PRSS3, PRSS33, PRSS36, PRSS8, PRTN3, PRUNE2, PRXL2A, PSD, PSD2, PSKH2, PSMG4, PTCHD1, PTCHD4, PTF1A, PTGDR, PTGDS, PTGER3, PTGFRN, PTGIS,
PTH2, PTH2R, PTHLH, PTPN3, PTPN5, PTPN7, PTPRD, PTPRE, PTPRN, PTPRN2, PTPRO, PTPRR, PTPRU, PTPRVP, PTPRZ1, PVALEF, PYDC1, PYY2, QRFPR, RAB15, RAB19, RAB20, RAB27B, RAB39A, RAB3C,
RAB40B, RAB6C, RAB6D, RAB9B, RADX, RAE1, RALGAPB, RAMP1, RAMP2, RAMP3, RAP1GAP, RAPGEF4, RAPGEF5, RARRES2, RASAL3, RASD2, RASEF, RASGEF1A, RASGEF1B, RASGEF1C, RASGRF1, RASGRP1, RASGRP4, RASIP1, RASL10A,
RASL11B, RASL12, RASSF2, RASSF6, RAX, RBM20, RBM46, RBP4, RBP5, RBP7, RBPJL, RBPMS2, RCAN2, RCSD1, RD3, RDH13, RDH8, REEP5, REEP6, RELN, REM1, REM2, REPS2, RESP18, REST,
RET, RETREG1, RFX4, RFX6, RGCC, RGL3, RGMA, RGS11, RGS22, RGS6, RGS7BP, RGS9, RGS9BP, RHBDL3, RHCG, RHOBTB1, RHOV, RIC3, RIMKLA, RIMS1, RIMS3, RIMS4, RIPK3, RIPOR2, RIPPLY2,
RIPPLY3, RLN3, RNASE13, RNASE2, RND2, RNF125, RNF126P1, RNF144A, RNF150, RNF157, RNF175, RNF180, RNF183, RNF222, RNF223, RNF39, RNF43, ROBO1, ROBO2, ROBO3, ROCK1P1, ROPN1, ROPN1B, ROR1, ROR2,
RORA, RORB, RPGRIP1, RPL31P11, RPP25, RPRM, RPRML, RPS6KA2, RRAD, RRAGD, RSAD2, RSPO1, RSPO2, RSPO3, RSPO4, RTBDN, RTKN, RTL4, RTN1, RTN2, RTN4RL1, RTN4RL2, RTP1, RTP5, RUBCNL,
RUNDC3A, RUNDC3B, RXFP3, RXRG, RYR1, RYR2, RYR3, S100A7, S1PR5, SAA1, SAA2, SAA2-SAA4, SACK1B, SACK1C, SACK1F, SALL2, SALL3, SALL4, SAMD11, SAMD15, SAMD5, SATB2, SAXO4, SAXO5, SBK1,
SBSPON, SCAND3, SCARA5, SCD5, SCGB1C1, SCGB1D1, SCGB3A1, SCIN, SCN3B, SCN4B, SCN5A, SCNN1B, SCNN1G, SCRT1, SCRT2, SCT, SCTR, SCUBE1, SDHAP3, SDK1, SDK2, SDR16C5, SEC14L4, SELENOV, SEMA3F,
SEMA4A, SEMA5B, SEMA6A, SEMA6C, SEMA6D, SEMG1, SEPTIN3, SEPTIN5, SERHL, SERPINA6, SERPINB10, SERPINC1, SERTAD4-AS1, SERTM1, SESN3, SETBP1, SETD7, SEZ6L, SEZ6L2, SFMBT1, SFMBT2, SFRP2, SFRP4, SFRP5, SFTA3,
SFTPC, SGCZ, SGPP2, SGSM1, SH2D3A, SH3BGRL2, SH3BP5, SH3GL2, SH3GL3, SHC2, SHCBP1L, SHD, SHE, SHH, SHISA2, SHISA3, SHISA7, SHISA8, SHISA9, SHISAL2A, SHISAL2B, SHOX2, SHROOM2, SHROOM3, SHROOM4,
SIAH3, SIDT1, SIGIRR, SIGLEC16, SIM1, SINHCAF, SIRPB1, SIRPB2, SIRPD, SIRPG, SIX2, SIX6, SKOR1, SLA, SLAIN1, SLC10A4, SLC11A1, SLC12A8, SLC13A2, SLC15A1, SLC16A10, SLC16A11, SLC16A12, SLC16A14, SLC16A6,
SLC16A8, SLC16A9, SLC17A6, SLC17A7, SLC17A8, SLC18A3, SLC19A1, SLC19A3, SLC1A1, SLC22A15, SLC22A23, SLC22A3, SLC22A31, SLC24A3, SLC24A4, SLC24A5, SLC25A18, SLC25A27, SLC25A47, SLC25A48, SLC26A10P, SLC26A3, SLC26A4, SLC26A5, SLC27A2,
SLC28A1, SLC29A2, SLC29A3, SLC2A14, SLC2A4, SLC30A10, SLC30A2, SLC30A3, SLC32A1, SLC34A1, SLC34A2, SLC34A3, SLC35D3, SLC35F1, SLC35F4, SLC36A2, SLC38A1, SLC38A3, SLC38A5, SLC38A8, SLC39A8, SLC40A1, SLC45A3, SLC46A2, SLC47A1,
SLC49A3, SLC4A10, SLC4A11, SLC4A3, SLC51A, SLC52A1, SLC5A1, SLC5A2, SLC5A5, SLC5A7, SLC5A8, SLC60A1, SLC6A1, SLC6A11, SLC6A15, SLC6A2, SLC6A20, SLC6A3, SLC6A4, SLC6A5, SLC6A7, SLC7A10, SLC7A14, SLC7A4, SLC7A8,
SLC8A2, SLC8A3, SLC9A2, SLC9A7P1, SLCO2A1, SLCO4A1, SLCO5A1, SLFN13, SLFN14, SLIT3, SLITRK1, SLITRK2, SLITRK3, SLITRK5, SMARCA1, SMIM10L2B, SMIM24, SMOC2, SMPDL3B, SMTNL1, SMTNL2, SNAI3, SNAP91, SNCA, SNCB,
SNTG1, SNTG2, SNX10, SNX16, SNX22, SNX31, SORBS2, SORBS3, SORCS2, SORCS3, SORL1, SOST, SOWAHA, SOWAHB, SOX11, SOX14, SOX17, SOX18, SOX2, SOX3, SOX7, SOX8, SP5, SP7, SP8,
SP9, SPAG6, SPATA18, SPATA31H1, SPATA31J1, SPATA32, SPATA6L, SPATS1, SPI1, SPIB, SPINK2, SPINT1, SPINT2, SPMAP2, SPMIP2, SPN, SPNS2, SPOCK2, SPOCK3, SPON1, SPRR1B, SPRR4, SPSB4, SPTBN4, SPTSSB,
SPX, SPZ1, SRD5A2, SRMS, SRSF12, SRY, SSC4D, SSPOP, SSR4P1, SSTR2, SSTR4, ST14, ST6GAL2, ST6GALNAC1, ST6GALNAC2, ST6GALNAC5, ST8SIA3, ST8SIA4, ST8SIA5, ST8SIA6, STAC2, STAG3, STAP1, STAU2, STEAP4,
STK17A, STK3, STK32A, STK33, STMN2, STMND1, STOML3, STOX1, STOX2, STRA6, STRC, STRIP2, STUM, STX11, STXBP2, STXBP5L, STXBP6, SULF2, SULT1A2, SULT2A1, SULT2B1, SV2B, SV2C, SYBU, SYCN,
SYCP1, SYCP2L, SYK, SYMPK, SYN2, SYNDIG1, SYNGR1, SYNGR3, SYNPO, SYNPR, SYPL2, SYT10, SYT12, SYT13, SYT14, SYT15, SYT16, SYT17, SYT2, SYT3, SYT6, SYT7, SYT9, TAAR2, TAAR3P,
TAAR6, TAAR8, TAAR9, TAC1, TAC3, TACR1, TACSTD2, TAFA2, TAFA4, TAFA5, TAL1, TAS2R1, TAS2R60, TAS2R7, TAT, TBC1D30, TBC1D3P5, TBL1Y, TBR1, TBX1, TBX18, TBX20, TBX4, TBXT, TCAM1P,
TCEAL5, TCF15, TCF24, TCF7L1, TCHH, TCP10L, TDRD1, TDRD5, TECTA, TEKT1, TEKT2, TEKT3, TEKT4, TERT, TESC, TESPA1, TEX101, TEX26, TEX36, TF, TFAP2A, TFAP2B, TFAP2C, TFAP2E, TG,
TGFA, TGFBI, TGM7, THBS2, THBS4, THNSL2, THPO, THRB, THSD7A, THY1, TIAM1, TINAG, TINCR, TLCD3B, TLCD4-RWDD3, TLL1, TLR2, TLX2, TLX3, TMC2, TMC5, TMC6, TMC8, TMCC3, TMED8,
TMEFF2, TMEM105, TMEM108, TMEM114, TMEM121, TMEM121B, TMEM130, TMEM132A, TMEM132E, TMEM132E-DT, TMEM145, TMEM150C, TMEM151A, TMEM151B, TMEM163, TMEM176A, TMEM176B, TMEM178A, TMEM181, TMEM185A, TMEM190, TMEM196, TMEM202, TMEM215, TMEM216,
TMEM221, TMEM229A, TMEM235, TMEM252, TMEM253, TMEM255A, TMEM255B, TMEM266, TMEM272, TMEM277P, TMEM38B, TMEM45B, TMEM52, TMEM59L, TMEM61, TMEM74, TMEM74B, TMEM8B, TMIE, TMOD1, TMOD2, TMPRSS11E, TMPRSS2, TMTC1, TNFRSF10C,
TNFRSF11A, TNFRSF13C, TNFRSF18, TNFRSF8, TNFSF8, TNFSF9, TNK1, TNS3, TOM1L1, TOX, TOX3, TP73, TPD52, TPD52L1, TPD52L3, TPM3, TPPP, TPPP3, TRARG1, TRH, TRHDE, TRIL, TRIM17, TRIM36, TRIM47,
TRIM54, TRIM67, TRIM71, TRIM72, TRIM9, TRMT9B, TRPC4, TRPC5, TRPC6, TSHR, TSPAN13, TSPAN33, TSPAN7, TSPEAR, TSPOAP1, TSPYL6, TTBK1, TTC22, TTC24, TTC29, TTC39A, TTC9, TTLL10, TTLL6, TTLL9,
TTPA, TTTY12, TTTY14, TTYH1, TTYH2, TUBA4A, TUBA8, TUBB2B, TUBB4A, TULP1, UBA1, UBE2D1, UBE2QL1, UCMA, UCN, UCP1, UGT1A5, UGT8, ULBP1, UNC13A, UNC45B, UNC5A, UNC5C, UNC5CL, UNC5D,
UNQ6494, UPB1, UPK1B, UPK2, UPK3A, USH1C, USH1G, USP43, USP44, UTF1, VANGL2, VASH2, VAT1L, VAV3, VAX1, VDR, VENTX, VGLL2, VIPR2, VMO1, VPS41, VRTN, VSNL1, VSTM2A, VSTM2B,
VSTM2L, VSX2, VWA3B, VWA5B2, VWC2, VWDE, WBP2NL, WDR64, WDR86, WEE2, WFDC1, WFDC10B, WFDC2, WIF1, WIPF3, WIPI1, WNK3, WNK4, WNT1, WNT10B, WNT11, WNT2, WNT3, WNT4, WNT6,
WNT7A, WNT7B, WNT8B, WNT9B, WRAP73, WRN, WSCD1, WSCD2, WT1-AS, XAGE3, XKR4, XKR7, YBX2, YBX3P1, ZACN, ZAR1, ZBTB14, ZBTB16, ZBTB32, ZBTB7C, ZBTB8B, ZCCHC12, ZDBF2, ZDHHC11, ZDHHC19,
ZDHHC21, ZDHHC22, ZDHHC23, ZDHHC24, ZFHX2, ZFP1, ZFP92, ZFR2, ZFYVE28, ZG16, ZIC3, ZMAT4, ZNF204P, ZNF232, ZNF295-AS1, ZNF660, ZNF662, ZNF663P, ZNF704, ZNF80, ZNF804B, ZNF853, ZPBP2, ZRANB2-AS1, ZSCAN10,
ZSWIM5, ZYG11A
